Organism: Mus musculus
Source: Alliance of Genome Resources disease annotations
Evidence codes: IEA electronic annotation; TAS traceable author statement

Associated genes (8):
- Aaas: implicated via orthology, IEA based on AAAS (Hsa)
- Bud13 (BUD13 homolog): implicated via orthology, IEA based on BUD13 (Hsa)
- H2-Aa (histocompatibility 2, class II antigen A, alpha): implicated via orthology, IEA based on HLA-DQA1 (Hsa)
- H2-Ab1 (histocompatibility 2, class II antigen A, beta 1): implicated via orthology, IEA based on HLA-DQB1 (Hsa)
- Lmna (lamin A): implicated, TAS (Lmna<tm11Lgf>) PMID:25652409
- Nos1 (nitric oxide synthase 1, neuronal): implicated, TAS (Nos1<tm1Plh>) PMID:11438492
- Spry2 (sprouty RTK signaling antagonist 2): implicated, TAS (Spry2<tm1Ayos>) PMID:15937482
- Vipr1 (vasoactive intestinal peptide receptor 1): implicated via orthology, IEA based on VIPR1 (Hsa)

Further genes annotated to more specific terms (2):
- Gmppa (GDP-mannose pyrophosphorylase A)
- Ndc1 (NDC1 transmembrane nucleoporin)

Disease: achalasia
An esophageal disease that is characterized by an inability of the esophagus to move food toward the stomach resulting from the lower esophogeal sphincter not fully relaxing during swallowing.
Identifier: DOID:9164
Synonyms: achalasia of cardia; achalasia of esophagus; achalasias; cardiospasm; cardiospasms; esophageal achalasia
Parent terms: is a dyskinesia of esophagus
Child terms with annotated genes: triple-A syndrome (1); neurodevelopmental disorder with achalasia, polyneuropathy, and alacrima (1); Familial Esophageal Achalasia (1)
